Organism: Danio rerio
Source: FishEnrichr library GO Biological Process GeneRIF Predicted zscore
Set type: genes predicted for the term from their co-expression with genes already linked to it

Genes (69):
- rhol (rhodopsin, like)
- opn4.1 (opsin 4.1)
- zbtb16a (zinc finger and BTB domain containing 16a)
- camk1gb (calcium/calmodulin dependent protein kinase IGb)
- scube1 (signal peptide, CUB domain, EGF-like 1)
- smad7 (SMAD family member 7)
- pkd2 (polycystic kidney disease 2)
- mical2b (microtubule associated monooxygenase, calponin and LIM domain containing 2b)
- mtf1 (metal-regulatory transcription factor 1)
- en1a (engrailed homeobox 1a)
- twsg1a (twisted gastrulation BMP signaling modulator 1a)
- cdc14aa (cell division cycle 14Aa)
- slc5a12 (solute carrier family 5 member 12)
- reep6 (receptor accessory protein 6)
- ndrg1b (N-myc downstream regulated 1b)
- pdgfrb (platelet-derived growth factor receptor, beta polypeptide)
- gcgrb (glucagon receptor b)
- myog (myogenin)
- hnf1ba (HNF1 homeobox Ba)
- draxina (dorsal inhibitory axon guidance protein a)
- elovl4b (ELOVL fatty acid elongase 4b)
- nrl (neural retina leucine zipper)
- slc26a6l1 (solute carrier family 26 member 6, like 1)
- ddit3 (DNA damage inducible transcript 3)
- cc2d2a (coiled-coil and C2 domain containing 2A)
- gatd3l (glutamine amidotransferase class 1 domain containing 3, like)
- elovl5 (ELOVL fatty acid elongase 5)
- gjd2b (gap junction protein delta 2b)
- abrab (actin binding Rho activating protein b)
- ren (renin)
- nr5a1a (nuclear receptor subfamily 5, group A, member 1a)
- spred2b (sprouty related EVH1 domain containing 2b)
- lrp2a (low density lipoprotein receptor-related protein 2a)
- six7 (SIX homeobox 7)
- asic1a (acid sensing ion channel subunit 1a)
- ldb2a (LIM domain binding 2a)
- gnb5b (G protein subunit beta 5b)
- mul2 (mitochondrial E3 ubiquitin protein ligase 2)
- tnfrsf1a (tumor necrosis factor receptor superfamily, member 1a)
- il6st (interleukin 6 cytokine family signal transduce)
- tmem41b (transmembrane protein 41B)
- pdha1b (pyruvate dehydrogenase E1 subunit alpha 1b)
- opn1lw1 (opsin 1 (cone pigments), long-wave-sensitive, 1)
- cxcr2 (C-X-C motif chemokine receptor 2)
- chrna6 (cholinergic receptor, nicotinic, alpha 6)
- guca1ab.1 (guanylate cyclase activator 1Ab.1)
- csrp1a (cysteine and glycine rich protein 1a)
- opn1lw2 (opsin 1 (cone pigments), long-wave-sensitive, 2)
- cnr2 (cannabinoid receptor 2)
- fgf23 (fibroblast growth factor 23)
- kitlga (kit ligand a)
- rho (rhodopsin)
- rbp3 (retinol binding protein 3)
- quob (quattro b)
- slc4a2a (solute carrier family 4 member 2a)
- inhbb (inhibin subunit beta B)
- nme2a (NME/NM23 nucleoside diphosphate kinase 2a)
- hs3st3l (heparan sulfate (glucosamine) 3-O-sulfotransferase 3-like)
- smad3a (SMAD family member 3a)
- sim1a (SIM bHLH transcription factor 1a)
- tfpi2 (tissue factor pathway inhibitor 2)
- clu (clusterin)
- fosab (Fos proto-oncogene, AP-1 transcription factor subunit b)
- gja10b (gap junction protein alpha 10 b)
- egfra (epidermal growth factor receptor a (erythroblastic leukemia viral (v-erb-b) oncogene homolog, avian))
- LOC100149700
- sema6d (semaphorin 6D)
- slc12a3 (solute carrier family 12 member 3)
- pdlim5a (PDZ and LIM domain 5a)

Set: posterior lateral line development (GO:0048916)
